Organism: Mus musculus
Source: Gene Ontology annotations
Aspect: molecular function
Evidence codes: IBA biological aspect of ancestor; IDA direct assay; IEA electronic annotation; ISO sequence orthology; ISS sequence or structural similarity; TAS traceable author statement

Genes annotated directly (13):
- Acaa2 (acetyl-CoA acyltransferase 2): enables, ISS; ISO; IEA
- Acot1 (acyl-CoA thioesterase 1): enables, TAS PMID:10567408; IDA PMID:11694534; IBA; ISO
- Acot10 (acyl-CoA thioesterase 10): enables, IDA PMID:10383425; IBA; IEA
- Acot11 (acyl-CoA thioesterase 11): enables, TAS PMID:11696000; ISS; ISO
- Acot13 (acyl-CoA thioesterase 13): enables, IDA PMID:19405909; IEA; ISS; IBA; 1 more
- Acot2 (acyl-CoA thioesterase 2): enables, TAS PMID:10567408; IBA; ISO
- Acot3 (acyl-CoA thioesterase 3): enables, TAS PMID:10567408; IDA PMID:15007068; IDA PMID:16940157; IBA; 1 more
- Acot4 (acyl-CoA thioesterase 4): enables, TAS PMID:10567408; IDA PMID:16940157; IBA; IEA; 1 more
- Acot5 (acyl-CoA thioesterase 5): enables, IDA PMID:15007068; IDA PMID:16940157; IBA; ISO
- Acot7 (acyl-CoA thioesterase 7): enables, ISO; IEA
- Acot8 (acyl-CoA thioesterase 8): enables, IDA PMID:11673457; IEA; IBA; ISO
- Acot9 (acyl-CoA thioesterase 9): enables, IDA PMID:10383425; IDA PMID:23864032; IBA; IEA
- Acsbg2 (acyl-CoA synthetase bubblegum family member 2): enables, ISO; IEA

Genes annotated directly: enables, IBA (4):
Acnat1, Acot6, Acnat2, Baat

Genes annotated directly: enables, ISS; IEA; ISO (4):
- Abcd1 (ATP-binding cassette, sub-family D member 1)
- Abcd2 (ATP-binding cassette, sub-family D member 2)
- Abcd3 (ATP-binding cassette, sub-family D member 3)
- Ppt2 (palmitoyl-protein thioesterase 2)

Further genes annotated to more specific terms (13):
Acot12, Cln5, Desi1, Desi2, Hadha, Hibch, Hnf4a, Mblac2, Olah, Pla2g6, Ppt1, Them4, Them5

GO term: fatty acyl-CoA hydrolase activity
Catalysis of the reaction: a fatty acyl-CoA + H2O = a fatty acid + CoA + H+.
Identifier: GO:0047617
Synonyms: acyl-CoA thioesterase activity; acyl-CoA thiolesterase activity
Parent terms: is a acyl-CoA hydrolase activity
Child terms with annotated genes: medium-chain fatty acyl-CoA hydrolase activity (15); long-chain fatty acyl-CoA hydrolase activity (26); very long-chain fatty acyl-CoA hydrolase activity (5); short-chain fatty acyl-CoA hydrolase activity (7)
